microRNA: mmu-miR-495
Species: Mus musculus
Database: miRecords validated targets

Validated targets (1):
- Onecut1 (one cut domain, family member 1): PMID 19913497
